# ZNF23 (zinc finger protein 23)

Organism: Homo sapiens
Source: ChEA3 tissue library, liver
Content: genes co-expressed with the factor in samples of this tissue

Co-expressed genes (300):
RP11-403P17.5, AC010547.9, ADAM20P1, FAM238A, API5P2, RP11-303G3.6, CCL27, ZNF705EP, RP11-343C2.9, AC018804.6, CTD-2666L21.1, RP3-465N24.5, ZP3RP, RPL23AP34, RP11-505K9.4, RP11-274B21.13, GNRHR, RP11-382B18.5, OR5AK1P, OR6E1P, NFATC3, SCAMP1, FAM91A1, XX-FW81066F1.2, BMS1P21,
BMS1P4, CCDC179, ULK4P2, RP4-777O23.3, PDXDC1, AC092835.2, AC005779.2, FAM25A, RP11-407P15.1, HCG22, SPINK7, ASB15, RP11-741G21.1, ST13P5, OR2A1, RP11-84A14.6, TEX12, YTHDF3, PGBD4P3, BP-2171C21.2, RP11-508N22.9, RP5-937E21.8, IMPA1P1, RP11-128B16.5, PCBP2P1,
AC007389.1, FADS2B, HSFY2, RP11-157L3.6, PSPC1P1, RP11-369J21.13, AC007228.8, MED28P7, HNRNPA1P7, GLUD1P6, AC023908.1, RP11-403I13.4, OR5AK2, PCBP2, ST3GAL1P1, DEFB109D, RP13-210D15.4, LRRC77P, RP11-343C2.7, CLCA4, PFN1P3, CCPG1, H3P4, RP5-1173I20.1, CTD-2547E10.6,
SCGB1A1, CALML3, AC010642.2, RP11-15B24.3, ADRB3, CTD-2313N18.7, PPP1R2P2, MIPEPP3, MRPL35P3, BMS1P7, CTD-2285G11.1, RP11-403I13.9, IDI2, RP11-342A23.1, UBE2L2, STRIP1, MUC22, PPIEL, RP11-697N18.3, CTD-2207L17.1, RPS21P4, RBBP4P2, RP11-553K23.2, RP11-23J9.6, SEC22B,
GS1-259H13.13, RP11-69H7.2, PSMB3P2, TRIM26BP, RP11-795F19.5, CLDN34, PKD1L3, CLCP1, RP11-322E11.6, RP11-73B2.6, RP11-123K3.4, FAM91A3P, ADAD2, ENPP7P4, GPR79P, AC000095.12, AC092798.2, NUS1P2, RP11-478C6.2, AL365273.1, UBXN8, RP11-25H11.1, RP11-1221G12.2, AC004381.8, ANTXRLP1,
HNRNPA1P62, SLC6A21P, OR6M3P, LRTM3, AC018735.1, ZNF705A, TSSK1B, PFN1P6, RP11-885B4.2, VPS11, CCDC150P1, RP11-295P9.13, ESRRAP2, RP4-614O4.11, CTC-490E21.12, RP11-100G15.12, AC213203.1, OFD1P6Y, SLC30A5, ZNF518A, GOLGA8M, RPL13P6, RP11-23J9.7, RP11-434D12.1, FAM238B,
RP11-475I24.9, RP11-77K12.5, RP11-605P22.1, RP11-295H24.3, RPL23AP51, FAM25BP, RP11-346J10.2, AP002884.2, RP11-98L12.2, OR2C3, PARGP1, GCSHP3, RP11-453E17.3, AC144568.4, BMS1P3, HAPSTR1, CEP164P1, ANKRD7, ANKRD20A17P, OR5BK1P, MYOT, IFITM4P, LMAN1L, SIGLEC22P, WASHC2FP,
RP11-236F9.2, EEF1DP2, MT1CP, RP11-10G12.2, C5orf67, AC243587.1, HMGN2P5, DEFB109B, CH17-478G19.2, PTCHD3P1, CTC-312O10.2, CFAP99, ABCB1, LA16C-306E5.2, H3-7, HMGN2P38, RP11-702H23.2, MYLK4, HMGN2P28, RP11-212P7.1, BMS1P2, SAA2-SAA4, RP11-611O2.3, C1QTNF9B, AC009120.3,
RP11-307N16.6, SPTLC1P1, FGF10, AF011889.5, AC010091.1, SLC25A52, OR7E47P, TRGV1, FBP2, SMURF2P1, AC073135.8, CICP6, C16orf46, PTMAP4, ZFP90, RP11-143H17.1, RPSAP41, AC025263.3, RP5-1065J22.4, VN1R34P, NUP210P3, RP11-206L10.8, RP11-58C22.1, RNF2P1, RP11-848G14.2,
ATE1OSP, PPP1R2, HMGN2P27, RP11-6B6.3, HNRNPCP2, GLUD1P3, RP11-64D22.5, RP11-55J15.2, OR6U2P, CRNN, AC130709.1, MT1DP, RP11-360D2.1, ULK4P1, ACSM5P1, RP11-353N4.5, RP11-727A23.1, CSNK2A3, MT1X, RSU1P3, RP11-27I1.4, DPPA2P3, SUGT1P1, DYNLRB2, OR5BT1P,
TAS2R12P, PDE4DIPP4, GLUD1P2, PFN1P4, HMGB3P20, FAM90A26, RP11-723O4.3, RP1-37E16.12, DEFB109A, ZNF839, RP11-266K4.1, PRSS51, LDHAL6B, DUXAP8, ZNRF2P2, RP11-1036E20.7, OR10J7P, C3orf80, RPS10P16, RP11-643G16.4, RP11-456N14.6, PDZK1P1, RP11-727A23.8, RP11-74C1.2, RP3-454G6.2,
ZNF512, COX7BP2, PPP1R2B, AC093642.5, KRT78, RP11-214K3.25, TSSK2, ETDB, ERICH6, RP11-1281K21.2, TPTE2P5, GET1P1, SVIL2P, KIAA0040, ABHD16A, RAB40AL, SEC16B, PRIM2, NBPF5P, ZFP92, CTC-250P20.2, GJA9, SPDYE18, ADIPOQ, RP11-74M13.5
